Organism: Homo sapiens
Source: Human Phenotype Ontology gene annotations

Genes with this phenotype in their diseases (1):
- PIGK (phosphatidylinositol glycan anchor biosynthesis class K): neurodevelopmental disorder with hypotonia and cerebellar atrophy, with or without seizures (OMIM:618879)

Phenotype: Decreased expression of GPI-anchored proteins on the cell surface
A decrease in the protein expression of GPI-anchor proteins, such as CD55 and CD59, at the cell surface, which suggests a defect in GPI-anchor biosynthesis.
Identifier: HP:0041048
Parent terms: is a Reduced cell surface marker level
